endosome fission
Macaca mulatta, Gene Ontology annotations

The process by which early and late endosomes undergo budding and fission reactions that separate regions destined for lysosomal degradation from carriers to be recycled to the plasma membrane.

Identifier: GO:0140285
Parent terms: is a organelle fission
Aspect: biological process
Evidence codes: IBA biological aspect of ancestor; IEA electronic annotation

Genes annotated directly (4):
- CORO1C (coronin 1C): involved in, IEA
- TMCC1 (transmembrane and coiled-coil domain family 1): involved in, IBA; IEA
- WASHC5 (WASH complex subunit 5): involved in, IBA
- WIPI1 (WD repeat domain, phosphoinositide interacting 1): involved in, IEA
